# TG(14:1(9Z)/20:5(5Z,8Z,11Z,14Z,17Z)/18:3(9Z,12Z,15Z))

Organism: Homo sapiens
Source: Harmonizome dataset HMDB Metabolites of Enzymes
Set type: metabolite
Association: protein-metabolite associations by manual literature curation
Measurement: association by literature curation

Genes (34):
APOA1, APOA4, APOA5, APOB, APOC3, APOE, CD36, CEL, CES1, CETP, CPT1A, CPT1B, CPT2, DGAT1, DGAT2, LIPA, LIPC, LIPE, LIPF, LIPG, LPL, MGLL, MOGAT1, MOGAT2, MOGAT3,
MTTP, P4HB, PLB1, PNLIP, PNLIPRP1, PNLIPRP2, PNPLA3, PNPLA4, SLC27A1

Link: http://www.hmdb.ca/metabolites/HMDB48338
